Disease: Intermittent diarrhea
Species: Homo sapiens
Database: DisGeNET, all sources
UMLS: C0239181
Class: Sign or Symptom

Score 0.1 to 0.3 (17):
ATRX, B2M, BRCA1, BRCA2, CDKN2A, DAXX, TYMP, G6PC1, GATA6, KRAS, SMAD4, POLG, TP53, PALLD, COG4, PALB2, ACSF3
